# branched-chain amino acid:sodium symporter activity

Organism: Xenopus tropicalis
Source: Gene Ontology annotations
Aspect: molecular function
Evidence codes: IBA biological aspect of ancestor

Enables the transfer of a solute or solutes from one side of a membrane to the other according to the reaction: branched-chain amino acid(out) + cation(out) = branched-chain amino acid(in) + cation(in).

Genes annotated directly (2):
- slc6a14 (solute carrier family 6 member 14, gene 1): enables, IBA
- slc6a14.2 (solute carrier family 6 member 14, gene 2): enables, IBA

Identifier: GO:0015657
Parent terms: is a organic acid:sodium symporter activity; is a branched-chain amino acid transmembrane transporter activity
